Disease: red color blindness
Species: Xenopus tropicalis
Database: Alliance of Genome Resources disease annotations
Identifier: DOID:13910
Synonyms: CBP; partial colorblindness, protan series; protan defect; protanopia
Parent terms: is a color blindness
Evidence codes: IEA electronic annotation

Associated genes (1):
- opn1lw (opsin 1 (cone pigments), long-wave-sensitive): implicated via orthology, IEA based on OPN1LW (Hsa)
